MP_ABNORMAL_HEART_RIGHT_VENTRICLE_MORPHOLOGY
Mus musculus, MSigDB 2026.2.Mm, Mammalian Phenotype Ontology

any structural anomaly of the right lower chamber of the heart

Exact source: MP:0003920

Members (179):
Gata4 Rxra Prrc2b Smad6 Vgll4 Baiap2 Sc5d Hmox1 Fgf9 Plce1 Gng5 Gucy1a1 Abca1 B9d2 Adora2a Tdg Gata5 Tfap2a Myh10 Capza2 Tmem67 Fbln5 Sod2 Hoxa1 Gab1
Pdcd1 Fgfrl1 Brd2 Ramp2 Igf2r Foxc1 Ngf Bmp4 Pdlim3 Atp13a3 Pitx2 Cc2d2a Mylk3 Pnpla2 Crk H13 Sos1 Epo Ssr2 Ryr2 Adamts6 Galnt1 Slco2a1 Slit2 Cir1
Gja1 Atp2a2 Mmachc Chd4 Mef2a Mospd3 Hras Ndufs6 Pikfyve Sh3pxd2a Cfc1 Srsf5 Lox Npr1 Vip Ssr1 Fuz Edn1 Fgfr2 Pdgfrb Smad7 Hspg2 Lmna Nos3 Jun
Isl1 Sirt1 Nipbl Ppp1r13l Ldb3 Dsg2 Cacna1c Cela2a Matr3 Mmp21 Ltbp4 Fkbp1a Dock1 Zmpste24 Nek8 Nfatc1 Vegfb Ets1 Foxj1 Flna Myoz2 Hoxa3 Aplnr Col1a1 Zfpm2
Sinhcaf Dnah5 Lefty2 Sema3a Wrn Wdpcp Des Foxh1 Slc6a4 Sod3 Egr2 Tgfb2 Has2 Pax3 Tnnc1 Hand2 Ntf3 D930028M14Rik Adam17 Hbegf Megf8 Hif3a Hand2os1 Trappc10 Trappc9
Cav1 4933434E20Rik Nkx2-5 Hdac2 Gaa Ap2b1 Pdgfb Cplane1 Klf3 Smarca4 Erg Ppp3r1 Xirp2 Cntrl Fbn1 Fitm2 Pdgfa Chrd Ift172 Trip11 Hectd1 Tcf7l2 Opa3 Robo1 Adam19
Slit3 Actn2 Hhex Baz1b Efnb2 Ndst1 Lrp2 Hspb7 Mapk11 S100a1 Pla2g4a Ackr3 Cavin1 Timp4 5430431A17Rik Nppa Adgrl2 Ntrk3 Ada Rpsa Phc1 Hey2 Mapk7 Pkd1 Adra2b
Cxcr4 Dnah11 Vcan Pip5k1c
